Module: M15.127 Interferon
Species: Homo sapiens
Database: BloodGen3 blood transcription modules
Module aggregate: A28
Method: co-expression across 16 blood transcriptome conditions

Genes (14):
CMPK2 IFI27 IFIT1 IFITM3 LAMP3 LOC26010 HS.125087 HS.386275 OAS1 OAS2 OASL OTOF SERPING1 TRIM6
